# Constitutive Signaling by Overexpressed ERBB2

Organism: Homo sapiens
Source: Harmonizome dataset Reactome Pathways 2024
Set type: pathway
Association: protein-pathway associations from curated pathways
Measurement: association by literature curation

Genes (11):
CDC37, ERBB2, ERBIN, GRB2, HRAS, HSP90AA1, KRAS, NRAS, PTPN12, SHC1, SOS1

Link: https://reactome.org/PathwayBrowser/#/R-HSA-9634285
